sodium ion import across plasma membrane
Sus scrofa, Gene Ontology annotations

The directed movement of sodium ions from outside of a cell, across the plasma membrane and into the cytosol.

Identifier: GO:0098719
Synonyms: sodium import; sodium ion import into cell
Parent terms: is a sodium ion transmembrane transport; is a inorganic cation import across plasma membrane
Aspect: biological process
Evidence codes: IBA biological aspect of ancestor; IEA electronic annotation

Genes annotated directly (2):
- SLC9A1 (solute carrier family 9 member A1): involved in, IBA; IEA
- SLC9A3 (solute carrier family 9 member A3): involved in, IBA; IEA

Genes annotated directly: involved in, IEA (10):
HCN2, SLC5A1, SLC8A1, SCNN1A, TRPM4, SCNN1B, SCNN1G, HCN4, SLC5A6, SCN5A

Genes annotated directly: involved in, IBA (5):
- SLC9C1 (solute carrier family 9 member C1)
- SLC9A6 (solute carrier family 9 member A6)
- SLC9A4 (solute carrier family 9 member A4)
- SLC9A5 (solute carrier family 9 member A5)
- SLC9A9 (solute carrier family 9 member A9)
